# adenylyltransferase activity

Organism: Caenorhabditis elegans
Source: Gene Ontology annotations
Aspect: molecular function
Evidence codes: IEA electronic annotation

Catalysis of the transfer of an adenylyl group to an acceptor.

Genes annotated directly (1):
- moc-3 (Molybdopterin-synthase sulfurtransferase): enables, IEA

Further genes annotated to more specific terms (19):
C53A5.16, dcs-1, fic-1, flad-1, gars-1, gld-2, gld-4, gldr-2, lin-46, moc-1, moc-2, nmat-1, nmat-2, pap-1, pap-2, pap-3, pps-1, pup-3, tent-5

Identifier: GO:0070566
Parent terms: is a nucleotidyltransferase activity
Child terms with annotated genes: nicotinamide-nucleotide adenylyltransferase activity (2); FMN adenylyltransferase activity (1); nicotinate-nucleotide adenylyltransferase activity (2); sulfate adenylyltransferase activity (2); molybdopterin adenylyltransferase activity (3); molybdopterin-synthase adenylyltransferase activity (1); AMPylase activity (1); ATP:ATP adenylyltransferase activity (1); poly(A) RNA polymerase activity (9)
